Organism: Homo sapiens
Source: miEAA, MNDR precursor

microRNAs (392):
hsa-let-7c, hsa-let-7d, hsa-let-7e, hsa-let-7g, hsa-let-7i, hsa-mir-100, hsa-mir-106b, hsa-mir-107, hsa-mir-10a, hsa-mir-1179, hsa-mir-1180, hsa-mir-1181, hsa-mir-1183, hsa-mir-1202, hsa-mir-1207, hsa-mir-122, hsa-mir-1224, hsa-mir-1227, hsa-mir-1228, hsa-mir-1229, hsa-mir-1231, hsa-mir-1234, hsa-mir-1236, hsa-mir-1245a, hsa-mir-1245b,
hsa-mir-1246, hsa-mir-1247, hsa-mir-1249, hsa-mir-1256, hsa-mir-1258, hsa-mir-125a, hsa-mir-126, hsa-mir-1260a, hsa-mir-1266, hsa-mir-127, hsa-mir-1271, hsa-mir-1273c, hsa-mir-1275, hsa-mir-1286, hsa-mir-1287, hsa-mir-1290, hsa-mir-1293, hsa-mir-1296, hsa-mir-1297, hsa-mir-1299, hsa-mir-1301, hsa-mir-1303, hsa-mir-1305, hsa-mir-130a, hsa-mir-130b,
hsa-mir-132, hsa-mir-1322, hsa-mir-1323, hsa-mir-133b, hsa-mir-134, hsa-mir-135b, hsa-mir-136, hsa-mir-137, hsa-mir-139, hsa-mir-140, hsa-mir-141, hsa-mir-142, hsa-mir-143, hsa-mir-144, hsa-mir-1469, hsa-mir-146a, hsa-mir-146b, hsa-mir-1471, hsa-mir-147a, hsa-mir-147b, hsa-mir-148a, hsa-mir-148b, hsa-mir-149, hsa-mir-150, hsa-mir-151b,
hsa-mir-154, hsa-mir-15a, hsa-mir-15b, hsa-mir-17, hsa-mir-181c, hsa-mir-181d, hsa-mir-1827, hsa-mir-184, hsa-mir-185, hsa-mir-186, hsa-mir-187, hsa-mir-188, hsa-mir-18a, hsa-mir-18b, hsa-mir-1909, hsa-mir-190a, hsa-mir-190b, hsa-mir-191, hsa-mir-1915, hsa-mir-192, hsa-mir-193a, hsa-mir-195, hsa-mir-196b, hsa-mir-197, hsa-mir-198,
hsa-mir-199b, hsa-mir-19a, hsa-mir-202, hsa-mir-208a, hsa-mir-208b, hsa-mir-20a, hsa-mir-20b, hsa-mir-21, hsa-mir-211, hsa-mir-2110, hsa-mir-212, hsa-mir-214, hsa-mir-215, hsa-mir-216a, hsa-mir-216b, hsa-mir-217, hsa-mir-22, hsa-mir-221, hsa-mir-222, hsa-mir-224, hsa-mir-2355, hsa-mir-23a, hsa-mir-23b, hsa-mir-25, hsa-mir-26b,
hsa-mir-27a, hsa-mir-27b, hsa-mir-28, hsa-mir-2861, hsa-mir-296, hsa-mir-297, hsa-mir-298, hsa-mir-299, hsa-mir-29a, hsa-mir-29c, hsa-mir-300, hsa-mir-301a, hsa-mir-301b, hsa-mir-302a, hsa-mir-302b, hsa-mir-302c, hsa-mir-302d, hsa-mir-302e, hsa-mir-302f, hsa-mir-30a, hsa-mir-30b, hsa-mir-30d, hsa-mir-30e, hsa-mir-31, hsa-mir-3148,
hsa-mir-3151, hsa-mir-3163, hsa-mir-3186, hsa-mir-3196, hsa-mir-32, hsa-mir-320a, hsa-mir-320e, hsa-mir-323a, hsa-mir-323b, hsa-mir-324, hsa-mir-325, hsa-mir-326, hsa-mir-328, hsa-mir-330, hsa-mir-331, hsa-mir-335, hsa-mir-337, hsa-mir-338, hsa-mir-339, hsa-mir-33a, hsa-mir-33b, hsa-mir-340, hsa-mir-342, hsa-mir-345, hsa-mir-346,
hsa-mir-34a, hsa-mir-34b, hsa-mir-34c, hsa-mir-361, hsa-mir-362, hsa-mir-363, hsa-mir-365a, hsa-mir-365b, hsa-mir-367, hsa-mir-369, hsa-mir-370, hsa-mir-371a, hsa-mir-372, hsa-mir-373, hsa-mir-374a, hsa-mir-374b, hsa-mir-375, hsa-mir-376b, hsa-mir-376c, hsa-mir-377, hsa-mir-378a, hsa-mir-378b, hsa-mir-378c, hsa-mir-378e, hsa-mir-378f,
hsa-mir-378g, hsa-mir-378h, hsa-mir-378i, hsa-mir-379, hsa-mir-381, hsa-mir-382, hsa-mir-383, hsa-mir-384, hsa-mir-3940, hsa-mir-409, hsa-mir-410, hsa-mir-411, hsa-mir-421, hsa-mir-422a, hsa-mir-423, hsa-mir-424, hsa-mir-425, hsa-mir-4257, hsa-mir-4306, hsa-mir-431, hsa-mir-432, hsa-mir-433, hsa-mir-448, hsa-mir-449c, hsa-mir-450b,
hsa-mir-451a, hsa-mir-451b, hsa-mir-452, hsa-mir-454, hsa-mir-455, hsa-mir-483, hsa-mir-484, hsa-mir-485, hsa-mir-487a, hsa-mir-487b, hsa-mir-488, hsa-mir-489, hsa-mir-490, hsa-mir-491, hsa-mir-492, hsa-mir-493, hsa-mir-494, hsa-mir-495, hsa-mir-497, hsa-mir-498, hsa-mir-499a, hsa-mir-499b, hsa-mir-500a, hsa-mir-500b, hsa-mir-501,
hsa-mir-502, hsa-mir-503, hsa-mir-504, hsa-mir-505, hsa-mir-506, hsa-mir-507, hsa-mir-508, hsa-mir-510, hsa-mir-511, hsa-mir-513b, hsa-mir-513c, hsa-mir-517a, hsa-mir-517c, hsa-mir-518b, hsa-mir-518c, hsa-mir-518e, hsa-mir-518f, hsa-mir-519b, hsa-mir-519c, hsa-mir-519d, hsa-mir-519e, hsa-mir-520a, hsa-mir-520b, hsa-mir-520c, hsa-mir-520d,
hsa-mir-520e, hsa-mir-520f, hsa-mir-520g, hsa-mir-520h, hsa-mir-522, hsa-mir-523, hsa-mir-524, hsa-mir-525, hsa-mir-526b, hsa-mir-527, hsa-mir-532, hsa-mir-539, hsa-mir-542, hsa-mir-544a, hsa-mir-544b, hsa-mir-545, hsa-mir-548b, hsa-mir-548c, hsa-mir-551a, hsa-mir-552, hsa-mir-557, hsa-mir-561, hsa-mir-564, hsa-mir-567, hsa-mir-569,
hsa-mir-570, hsa-mir-571, hsa-mir-572, hsa-mir-574, hsa-mir-575, hsa-mir-577, hsa-mir-582, hsa-mir-583, hsa-mir-584, hsa-mir-589, hsa-mir-590, hsa-mir-591, hsa-mir-592, hsa-mir-593, hsa-mir-595, hsa-mir-596, hsa-mir-598, hsa-mir-599, hsa-mir-600, hsa-mir-601, hsa-mir-602, hsa-mir-603, hsa-mir-605, hsa-mir-608, hsa-mir-610,
hsa-mir-611, hsa-mir-612, hsa-mir-614, hsa-mir-615, hsa-mir-616, hsa-mir-617, hsa-mir-619, hsa-mir-621, hsa-mir-622, hsa-mir-624, hsa-mir-625, hsa-mir-627, hsa-mir-628, hsa-mir-629, hsa-mir-630, hsa-mir-632, hsa-mir-633, hsa-mir-635, hsa-mir-636, hsa-mir-637, hsa-mir-638, hsa-mir-640, hsa-mir-641, hsa-mir-642a, hsa-mir-642b,
hsa-mir-646, hsa-mir-647, hsa-mir-648, hsa-mir-650, hsa-mir-652, hsa-mir-654, hsa-mir-655, hsa-mir-657, hsa-mir-658, hsa-mir-659, hsa-mir-660, hsa-mir-661, hsa-mir-662, hsa-mir-663a, hsa-mir-663b, hsa-mir-668, hsa-mir-671, hsa-mir-675, hsa-mir-708, hsa-mir-711, hsa-mir-718, hsa-mir-744, hsa-mir-758, hsa-mir-760, hsa-mir-765,
hsa-mir-766, hsa-mir-767, hsa-mir-769, hsa-mir-873, hsa-mir-874, hsa-mir-885, hsa-mir-922, hsa-mir-92b, hsa-mir-93, hsa-mir-933, hsa-mir-935, hsa-mir-938, hsa-mir-942, hsa-mir-944, hsa-mir-96, hsa-mir-98, hsa-mir-99a

microRNA set: Carcinoma endometrioid
